Gene list: Familial exudative vitreoretinopathy
Species: Homo sapiens
Database: Enrichr library Rare Diseases AutoRIF Gene Lists
Set type: genes associated with a disease
Resource: https://amp.pharm.mssm.edu/geneshot/

Genes (64):
- ABCA4 (ATP binding cassette subfamily A member 4)
- ABCC6 (ATP binding cassette subfamily C member 6)
- ABO (ABO, alpha 1-3-N-acetylgalactosaminyltransferase and alpha 1-3-galactosyltransferase)
- ADAM10 (ADAM metallopeptidase domain 10)
- ARC (activity regulated cytoskeleton associated protein)
- ARHGEF1 (Rho guanine nucleotide exchange factor 1)
- ATOH7 (atonal bHLH transcription factor 7)
- ATP7B (ATPase copper transporting beta)
- BDNF (brain derived neurotrophic factor)
- CADPS2 (calcium dependent secretion activator 2)
- CD151 (CD151 molecule (Raph blood group))
- CD3D (CD3 delta subunit of T-cell receptor complex)
- CD9 (CD9 molecule)
- COL2A1 (collagen type II alpha 1 chain)
- CRYAB (crystallin alpha B)
- CTC1 (CST telomere replication complex component 1)
- CTNNB1 (catenin beta 1)
- DVL2 (dishevelled segment polarity protein 2)
- ERG (ETS transcription factor ERG)
- FEV (FEV transcription factor, ETS family member)
- FLI1 (Fli-1 proto-oncogene, ETS transcription factor)
- FRY (FRY microtubule binding protein)
- FZD1 (frizzled class receptor 1)
- FZD4 (frizzled class receptor 4)
- FZD6 (frizzled class receptor 6)
- GAL (galanin and GMAP prepropeptide)
- GORASP1 (golgi reassembly stacking protein 1)
- GORASP2 (golgi reassembly stacking protein 2)
- KARS1 (lysyl-tRNA synthetase 1)
- KIF11 (kinesin family member 11)
- LGR4 (leucine rich repeat containing G protein-coupled receptor 4)
- LRP5 (LDL receptor related protein 5)
- MAJIN (membrane anchored junction protein)
- MAOA (monoamine oxidase A)
- MYOC (myocilin)
- NDP (norrin cystine knot growth factor NDP)
- NMS (neuromedin S)
- NPHP4 (nephrocystin 4)
- NRP1 (neuropilin 1)
- PGD (phosphogluconate dehydrogenase)
- PLEKHB1 (pleckstrin homology domain containing B1)
- PLEKHB2 (pleckstrin homology domain containing B2)
- PLVAP (plasmalemma vesicle associated protein)
- POLE (DNA polymerase epsilon, catalytic subunit)
- PVR (PVR cell adhesion molecule)
- RCBTB1 (RCC1 and BTB domain containing protein 1)
- REN (renin)
- RHO (rhodopsin)
- RIOX2 (ribosomal oxygenase 2)
- RLF (RLF zinc finger)
- SLC38A5 (solute carrier family 38 member 5)
- SMN1 (survival of motor neuron 1, telomeric)
- SRC (SRC proto-oncogene, non-receptor tyrosine kinase)
- SRI (sorcin)
- TACSTD2 (tumor associated calcium signal transducer 2)
- TGFBI (transforming growth factor beta induced)
- TIE1 (tyrosine kinase with immunoglobulin like and EGF like domains 1)
- TSPAN12 (tetraspanin 12)
- VEGFA (vascular endothelial growth factor A)
- WNT3A (Wnt family member 3A)
- WNT7A (Wnt family member 7A)
- WNT7B (Wnt family member 7B)
- ZNF408 (zinc finger protein 408)
- ZNF513 (zinc finger protein 513)
